# negative regulation of chaperone-mediated autophagy

Organism: Canis lupus familiaris
Source: Gene Ontology annotations
Aspect: biological process
Evidence codes: IEA electronic annotation

Any process that stops, prevents or reduces the frequency, rate or extent of chaperone-mediated autophagy.

Genes annotated directly (3):
- CTSA (cathepsin A): involved in, IEA
- SNCA (synuclein alpha): involved in, IEA
- SNRNP70 (small nuclear ribonucleoprotein U1 subunit 70): involved in, IEA

Identifier: GO:1904715
Synonyms: down regulation of chaperone-mediated autophagy; down-regulation of chaperone-mediated autophagy; downregulation of chaperone-mediated autophagy
Parent terms: is a negative regulation of autophagy; is a negative regulation of protein catabolic process; is a regulation of chaperone-mediated autophagy
Regulates: negatively regulates chaperone-mediated autophagy
